Set: PMC5058662-oncotarget-07-30037-s003.xls-Down-regulated Genes By aging-Table S2 The Significantly Changed Genes During Aging Process
Species: Homo sapiens
Database: Enrichr library Rummagene signatures
Study: PMC5058662
Set type: gene sets mined from supplementary tables of open-access papers
Resource: https://rummagene.com/

Labelled down (79):
- GSTA1 (glutathione S-transferase alpha 1)
- SYTL3 (synaptotagmin like 3)
- SLC22A12 (solute carrier family 22 member 12)
- GC (GC vitamin D binding protein)
- IHH (Indian hedgehog signaling molecule)
- UGT2B7 (UDP glucuronosyltransferase family 2 member B7)
- MDH2 (malate dehydrogenase 2)
- OSGIN1 (oxidative stress induced growth inhibitor 1)
- AGT (angiotensinogen)
- DHCR24 (24-dehydrocholesterol reductase)
- TFF3 (trefoil factor 3)
- BMAL1 (basic helix-loop-helix ARNT like 1)
- HRG (histidine rich glycoprotein)
- NXPH4 (neurexophilin 4)
- AKR7A3 (aldo-keto reductase family 7 member A3)
- TMEM86A (transmembrane protein 86A)
- CRYL1 (crystallin lambda 1)
- SERPINB12 (serpin family B member 12)
- RETSAT (retinol saturase)
- CNDP1 (carnosine dipeptidase 1)
- SLC7A13 (solute carrier family 7 member 13)
- MTHFR (methylenetetrahydrofolate reductase)
- CSMD1 (CUB and Sushi multiple domains 1)
- CACNG5 (calcium voltage-gated channel auxiliary subunit gamma 5)
- IQCH (IQ motif containing H)
- AKR7L (aldo-keto reductase family 7 like (gene/pseudogene))
- PXMP4 (peroxisomal membrane protein 4)
- SLC45A3 (solute carrier family 45 member 3)
- RGN (regucalcin)
- PFKFB4 (6-phosphofructo-2-kinase/fructose-2,6-biphosphatase 4)
- DUSP9 (dual specificity phosphatase 9)
- UGT2B15 (UDP glucuronosyltransferase family 2 member B15)
- MIF (macrophage migration inhibitory factor)
- UGT2B4 (UDP glucuronosyltransferase family 2 member B4)
- UGT2B17 (UDP glucuronosyltransferase family 2 member B17)
- EGF (epidermal growth factor)
- GSTA3 (glutathione S-transferase alpha 3)
- RESP18 (regulated endocrine specific protein 18)
- DIO1 (iodothyronine deiodinase 1)
- AKR7A2 (aldo-keto reductase family 7 member A2)
- EPS8L3 (EPS8 signaling adaptor L3)
- GSTA2 (glutathione S-transferase alpha 2)
- CBS (cystathionine beta-synthase)
- RPP25 (ribonuclease P/MRP subunit p25)
- ALDH1B1 (aldehyde dehydrogenase 1 family member B1)
- SPOCK1 (SPARC (osteonectin), cwcv and kazal like domains proteoglycan 1)
- SV2B (synaptic vesicle glycoprotein 2B)
- PPIC (peptidylprolyl isomerase C)
- DHCR7 (7-dehydrocholesterol reductase)
- SAXO1 (stabilizer of axonemal microtubules 1)
- TSKU (tsukushi, small leucine rich proteoglycan)
- UGT2B10 (UDP glucuronosyltransferase family 2 member B10)
- HHAT (hedgehog acyltransferase)
- DCST1 (DC-STAMP domain containing 1)
- TEX101 (testis expressed 101)
- EHHADH (enoyl-CoA hydratase and 3-hydroxyacyl CoA dehydrogenase)
- FAM151A (family with sequence similarity 151 member A)
- SLC22A2 (solute carrier family 22 member 2)
- AFMID (arylformamidase)
- REN (renin)
- GSTP1 (glutathione S-transferase pi 1)
- GSTA5 (glutathione S-transferase alpha 5)
- SLC38A3 (solute carrier family 38 member 3)
- DHRS7 (dehydrogenase/reductase 7)
- SNCA (synuclein alpha)
- PRIMA1 (proline rich membrane anchor 1)
- NPAS2 (neuronal PAS domain protein 2)
- RBP4 (retinol binding protein 4)
- GRHPR (glyoxylate and hydroxypyruvate reductase)
- MROH2A (maestro heat like repeat family member 2A)
- KLK1 (kallikrein 1)
- TCERG1L (transcription elongation regulator 1 like)
- TM6SF2 (transmembrane 6 superfamily member 2)
- SLC6A13 (solute carrier family 6 member 13)
- ANXA13 (annexin A13)
- UGT2B28 (UDP glucuronosyltransferase family 2 member B28)
- UGT2B11 (UDP glucuronosyltransferase family 2 member B11)
- CRYAB (crystallin alpha B)
- SUSD3 (sushi domain containing 3)
